Organism: Danio rerio
Source: FishEnrichr library GO Biological Process 2018
Set type: genes annotated to a Gene Ontology biological process

Genes (51):
ltb4r, diaph2, sdc4, rnf111, pcdh18a, drl, dsg2.1, cdk5rap3, aplnrb, map9, epcam, slc39a10, satb2, prnpb, sox19b, ankrd6b, celsr2, rab5ab, arhgef7b, npc1, aplnra, pfn1, apoa2, megf8, gpc4,
cdh1, cyth4a, tnfsf18, chuk, lta4h, gna12a, sdc2, eomesa, fyna, cyth1a, rab5c, mespaa, cfl1, rhov, cldne, hs2st1a, cacnb4a, gna13a, wnt11, arf6b, mapkapk2a, cacnb4b, cyth1b, sdcbp2, sdc3,
cyth3a

Gene set: gastrulation with mouth forming second (GO:0001702)
